Disease: hearing loss disorder
Species: Homo sapiens
Database: GenCC gene-disease validity submissions
Identifier: MONDO:0005365

Genes (11):
- FMN1 (formin 1): moderate (autosomal recessive, PanelApp Australia) PMID:15202026 PMID:19383632
- FOXI1 (forkhead box I1): limited (autosomal recessive, ClinGen) PMID:9843211 PMID:29242249
- GAS2 (growth arrest specific 2): limited (autosomal dominant, Ambry Genetics)
- GJB2 (gap junction protein beta 2): definitive (autosomal dominant, ClinGen) PMID:9620796 PMID:9856479
- IKZF2 (IKAROS family zinc finger 2): limited (autosomal dominant, Ambry Genetics)
- KCNQ4 (potassium voltage-gated channel subfamily Q member 4): limited (autosomal recessive, Ambry Genetics)
- PNPT1 (polyribonucleotide nucleotidyltransferase 1): definitive (autosomal recessive, G2P)
- POLD3 (DNA polymerase delta 3, accessory subunit): limited (autosomal dominant, Ambry Genetics)
- SIK3 (SIK family kinase 3): limited (autosomal dominant, Ambry Genetics)
- SPATC1L (spermatogenesis and centriole associated 1 like): limited (autosomal dominant, Ambry Genetics); moderate (autosomal recessive, PanelApp Australia) PMID:30177775
- THOC1 (THO complex subunit 1): moderate (autosomal dominant, PanelApp Australia) PMID:32776944
